Organism: Drosophila melanogaster
Source: FlyBase phenotype annotations (phenotypic class, or the anatomical structure affected)

Genes whose perturbation gives this phenotype (1):
- Sarm (Sterile alpha and Armadillo motif): Sarm<ARM-SAM> (larval stage) PMID:38099151

Phenotype: distal axon
